Organism: Sus scrofa
Source: Gene Ontology annotations
Aspect: biological process
Evidence codes: IBA biological aspect of ancestor; IEA electronic annotation

Genes annotated directly (4):
- WHAMM (WASP homolog associated with actin, golgi membranes and microtubules): involved in, IBA
- ACTR2 (actin related protein 2): involved in, IBA; IEA
- JMY (junction mediating and regulatory protein, p53 cofactor): involved in, IBA
- ACTR3 (actin related protein 3): involved in, IBA

Genes annotated directly: involved in, IEA (5):
- ARPC3 (actin related protein 2/3 complex subunit 3)
- WIPF3 (WAS/WASL interacting protein family member 3)
- TRIM27 (tripartite motif containing 27)
- ARPC1B (actin related protein 2/3 complex subunit 1B)
- IQGAP2 (IQ motif containing GTPase activating protein 2)

Genes annotated directly: involved in, IEA; IBA (5):
ARPC1A, ARPC2, ARPC5, ARPC5L, WASHC1

GO term: Arp2/3 complex-mediated actin nucleation
The actin nucleation process in which actin monomers combine to form a new branch on the side of an existing actin filament; mediated by the Arp2/3 protein complex and its interaction with other proteins.
Identifier: GO:0034314
Synonyms: actin filament branch nucleation; branched actin filament nucleation
Parent terms: is a actin nucleation
